ESCRT-0 complex
Drosophila melanogaster, Gene Ontology annotations

A protein complex required for the recycling of Golgi proteins, formation of lumenal membranes and sorting of ubiquitinated proteins into those membranes. This complex includes Vps1p and Hse1p in yeast and the Hrs and STAM proteins in mammals.

Identifier: GO:0033565
Synonyms: Hrs/STAM complex; Vps27p-Hse1p complex
Parent terms: is a ESCRT complex
Aspect: cellular component
Evidence codes: IBA biological aspect of ancestor; ISS sequence or structural similarity; NAS non-traceable author statement

Genes annotated directly (2):
- Hrs (Hepatocyte growth factor regulated tyrosine kinase substrate): part of, NAS PMID:25486452
- Stam (Signal transducing adaptor molecule): part of, NAS PMID:25486452; ISS; IBA
